Organism: Mus musculus
Source: miEAA, miRBase Seed family mature

microRNAs (2):
mmu-miR-467c-5p, mmu-miR-467d-5p

microRNA set: AAGUGCG
